Organism: Candida tropicalis MYA-3404
Source: Gene Ontology annotations
Aspect: biological process
Evidence codes: IEA electronic annotation

Genes annotated directly (1):
- CTRG_01910 (uncharacterized protein): acts upstream of or within, IEA

GO term: positive regulation of protein secretion
Any process that activates or increases the frequency, rate or extent of the controlled release of a protein from a cell.
Identifier: GO:0050714
Synonyms: up regulation of protein secretion; up-regulation of protein secretion; upregulation of protein secretion
Parent terms: is a regulation of protein secretion; is a positive regulation of protein transport; is a positive regulation of secretion by cell
Regulates: positively regulates protein secretion
